Organism: Homo sapiens
Source: Rat Genome Database disease ontology annotations
Evidence codes: IAGP association of genotype and phenotype

Genes annotated directly (2):
- ZAP70 (zeta chain of T cell receptor associated protein kinase 70): IAGP from ClinVar PMID:26783323
- F7 (coagulation factor VII): IAGP from ClinVar PMID:25741868

Further genes annotated to more specific terms (31):
IFNG, FCGR2A, UBE2NL, C5, IFNL4, C3, CFP, ACVRL1, F11, ITGA2, ITGA2B, HLA-DQA1, HMOX1, IL10, CDH15, F9, F8, PWWP3B, F3, LMAN1, VWF, F2, MTHFR, CD40LG, TUBB1,
TGFB1, PLAT, MCFD2, GP1BA, CFB, TFPI

Disease: hemophilia
A blood coagulation disease characterized by spontaneous hemorrhage or prolonged bleeding.
Identifier: DOID:0061030
Parent terms: is a blood coagulation disease
Child terms with annotated genes: autosomal hemophilia A (4); factor VIII deficiency (24); hemophilia B (3); von Willebrand's disease (9); factor XI deficiency (1)
